# Diseases associated with the TLR signaling cascade

Organism: Homo sapiens
Source: Harmonizome dataset Reactome Pathways 2024
Set type: pathway
Association: protein-pathway associations from curated pathways
Measurement: association by literature curation

Genes (32):
BTK, CD14, CD36, CHUK, FGA, FGB, FGG, HMGB1, IKBKB, IKBKG, IRAK4, LY96, MYD88, NFKB1, NFKB2, NFKBIA, RELA, S100A1, S100A8, S100A9, TICAM1, TIRAP, TLR1, TLR10, TLR2,
TLR3, TLR4, TLR5, TLR6, TLR7, TRAF3, UNC93B1

Link: https://reactome.org/PathwayBrowser/#/R-HSA-5602358
